Organism: Rattus norvegicus
Source: Gene Ontology annotations
Aspect: biological process
Evidence codes: IBA biological aspect of ancestor; IDA direct assay; IEA electronic annotation; ISO sequence orthology; ISS sequence or structural similarity; TAS traceable author statement

Genes annotated directly (8):
- Anxa5 (annexin A5): involved in, IEA
- Hs3st5 (heparan sulfate-glucosamine 3-sulfotransferase 5): involved in, IEA; ISO
- Mir19b1 (microRNA 19b-1): involved in, ISO
- Mir19b2 (microRNA 19b-2): involved in, ISO
- Proc: involved in, TAS PMID:14995995; ISS; ISO
- Procr (protein C receptor): involved in, IBA; IEA; ISO
- Pros1 (protein S): involved in, IDA PMID:7608128; IBA
- Thbd (thrombomodulin): involved in, IEA

Further genes annotated to more specific terms (38):
Apoh, Kng2, Alox12, Gp1ba, Ubash3b, Anxa2, Plau, Pdgfb, F11, Cd9, Tspan8, Tfpi, Adtrp, Pdgfra, F12, Ceacam1, Tmx1, Fga, Gp5, F2, Prkcd, Adamts18, Pf4, Fgg, Kng1,
Vtn, Plg, C1qtnf1, Sh2b3, Cpb2, Serpine2, Apoe, Pdgfa, Prkg1, Fgb, Serpine1, Klkb1, Kng2l1

GO term: negative regulation of coagulation
Any process that stops, prevents, or reduces the frequency, rate or extent of coagulation.
Identifier: GO:0050819
Synonyms: down regulation of coagulation; down-regulation of coagulation; downregulation of coagulation; negative regulation of clotting
Parent terms: is a regulation of coagulation; is a negative regulation of multicellular organismal process
Regulates: negatively regulates coagulation
Child terms with annotated genes: negative regulation of blood coagulation (41)
